Phenotype: posterior endoderm
Species: Drosophila melanogaster
Database: FlyBase phenotype annotations (phenotypic class, or the anatomical structure affected)
Description: The posterior part of the endoderm from its invagination as part of the amnioproctodeal invagination during stage 7, until it becomes morphologically distinct from the hindgut primordium due to a epithelial-to-mesenchymal transition at the end of stage 10 (Reuter et al., 1993). This epithelial-to-mesenchymal transition is also the transition from posterior endoderm to posterior midgut primordium.
Identifier: FBbt:00005560
Synonyms: PMG; posterior midgut rudiment
Parent terms: is a developing embryonic structure; part of endoderm; part of stage 7 embryo; part of stage 8 embryo; part of early extended germ band embryo

Genes whose perturbation gives this phenotype (3):
- cta (concertina): cta<3> (maternal effect) PMID:2492966; cta<5> (maternal effect) PMID:2492966; cta<1> (maternal effect) PMID:2492966; 2 more
- trk (trunk): trk<2> (maternal effect) PMID:2492966; trk<4> (maternal effect) PMID:2492966; trk<6> (maternal effect) PMID:2492966; 3 more
- fog (folded gastrulation): fog<4>
